Gene set: Regional enteritis
Species: Homo sapiens
Database: Enrichr library PheWeb 2019
Set type: genes mapped to variants associated with a trait
Resource: http://pheweb.sph.umich.edu/

Genes (26):
- BORCS8-MEF2B (BORCS8-MEF2B readthrough)
- CBFA2T2 (CBFA2/RUNX1 partner transcriptional co-repressor 2)
- CBLN2 (cerebellin 2 precursor)
- CLSTN2 (calsyntenin 2)
- CMPK1 (cytidine/uridine monophosphate kinase 1)
- CNTNAP2 (contactin associated protein 2)
- CYLD (CYLD lysine 63 deubiquitinase)
- E2F1 (E2F transcription factor 1)
- ERG (ETS transcription factor ERG)
- HEMK2 (HemK methyltransferase 2, ETF1 glutamine and histone H4 lysine)
- IL23R (interleukin 23 receptor)
- KCNJ2 (potassium inwardly rectifying channel subfamily J member 2)
- MEF2B (myocyte enhancer factor 2B)
- NKD1 (NKD inhibitor of Wnt signaling pathway 1)
- NOD2 (nucleotide binding oligomerization domain containing 2)
- OPCML (opioid binding protein/cell adhesion molecule like)
- OTOL1 (otolin 1)
- PDGFB (platelet derived growth factor subunit B)
- PIK3C3 (phosphatidylinositol 3-kinase catalytic subunit type 3)
- PLA2G2A (phospholipase A2 group IIA)
- RPUSD4 (RNA pseudouridine synthase D4)
- SALL1 (spalt like transcription factor 1)
- SNX20 (sorting nexin 20)
- SUMF1 (sulfatase modifying factor 1)
- USP25 (ubiquitin specific peptidase 25)
- XRN2 (5'-3' exoribonuclease 2)
